Lymphoma, AIDS-Related
Homo sapiens, DisGeNET, all sources

UMLS: C0085090
Class: Neoplastic Process

Score 0.3 or more (2):
- CSF2 (colony stimulating factor 2)
- CSF3 (colony stimulating factor 3)

Score below 0.1, mostly text-mined (35):
PDLIM7, MYC, BCL6, TNFRSF8, IL10, ABCB1, RBL2, TP53, TCL1A, TCL1B, TBC1D9, BCL2, CALCR, MS4A1, CD34, CCR5, FCER2, HSPG2, IL5, CXCL8, KMT2A, NCAM1, POLH, SDC2, CXCL12,
TNFAIP3, XPO1, POLQ, SLC7A11, RTEL1, KRT20, LY6K, AICDA, MIR21, PRB2
